# regulation of granulosa cell apoptotic process (GO:1904708)

Organism: Homo sapiens
Source: miEAA, GO Annotations indirect mature

microRNAs (1):
- hsa-miR-331-3p
